Dyschezia
Homo sapiens, DisGeNET, all sources

UMLS: C0237326
Class: Sign or Symptom

Score 0.3 or more (5):
- GCG (glucagon)
- OPRM1 (opioid receptor mu 1)
- POMC (proopiomelanocortin)
- PON1 (paraoxonase 1)
- GPBAR1 (G protein-coupled bile acid receptor 1)

Score below 0.1, mostly text-mined (2):
MOS, TRPV1
